CECR1
Homo sapiens, miEAA, NPInter mature

microRNAs (29):
hsa-miR-1183 hsa-miR-1207-3p hsa-miR-1233-3p hsa-miR-15a-3p hsa-miR-15b-3p hsa-miR-16-1-3p hsa-miR-195-3p hsa-miR-2115-3p hsa-miR-30c-1-3p hsa-miR-31-3p hsa-miR-3175 hsa-miR-326 hsa-miR-330-3p hsa-miR-339-3p hsa-miR-33a-3p hsa-miR-33b-3p hsa-miR-423-3p hsa-miR-424-3p hsa-miR-485-3p hsa-miR-495-3p hsa-miR-497-3p hsa-miR-556-3p hsa-miR-586 hsa-miR-589-3p hsa-miR-650
hsa-miR-7-2-3p hsa-miR-765 hsa-miR-875-3p hsa-miR-940
